oxidoreductase activity, acting on CH or CH2 groups, oxygen as acceptor
Bos taurus, Gene Ontology annotations

Catalysis of an oxidation-reduction (redox) reaction in which a CH2 group acts as a hydrogen or electron donor and reduces an oxygen molecule.

Identifier: GO:0016727
Parent terms: is a oxidoreductase activity, acting on CH or CH2 groups
Child terms with annotated genes: xanthine oxidase activity (1)
Aspect: molecular function
Evidence codes: IDA direct assay; IEA electronic annotation

Genes annotated directly (2):
- AOX1 (aldehyde oxidase 1): enables, IDA (has input phenanthridine) PMID:8537361; IEA
- AOX2 (aldehyde oxidase 2): enables, IEA

Further genes annotated to more specific terms (1):
XDH
